# sodium ion export across plasma membrane (GO:0036376)

Organism: Homo sapiens
Source: miEAA, GO Annotations indirect mature

microRNAs (201):
hsa-miR-6847-5p, hsa-miR-3199, hsa-miR-520g-3p, hsa-miR-302b-3p, hsa-miR-148b-3p, hsa-miR-4436b-3p, hsa-miR-4265, hsa-miR-6753-5p, hsa-miR-4999-5p, hsa-miR-4724-5p, hsa-miR-3155b, hsa-miR-186-3p, hsa-miR-4746-3p, hsa-miR-1289, hsa-miR-4533, hsa-miR-1322, hsa-miR-411-3p, hsa-miR-19a-3p, hsa-miR-875-3p, hsa-miR-379-3p, hsa-miR-922, hsa-miR-644a, hsa-miR-513b-3p, hsa-miR-4433b-3p, hsa-miR-6807-5p,
hsa-miR-4768-5p, hsa-miR-302d-3p, hsa-miR-629-3p, hsa-miR-93-3p, hsa-miR-1272, hsa-miR-23a-5p, hsa-miR-3685, hsa-miR-7107-5p, hsa-miR-519e-5p, hsa-miR-3187-3p, hsa-miR-519d-3p, hsa-miR-6817-3p, hsa-miR-6828-5p, hsa-miR-100-5p, hsa-miR-3160-5p, hsa-miR-3155a, hsa-miR-6783-3p, hsa-miR-6848-3p, hsa-miR-20b-5p, hsa-miR-760, hsa-miR-4731-5p, hsa-miR-4296, hsa-miR-4781-3p, hsa-miR-4286, hsa-miR-4632-5p,
hsa-miR-3682-5p, hsa-miR-4435, hsa-miR-1911-3p, hsa-miR-942-5p, hsa-miR-4271, hsa-miR-185-5p, hsa-miR-935, hsa-miR-6727-3p, hsa-miR-15b-5p, hsa-miR-384, hsa-miR-526b-3p, hsa-miR-512-3p, hsa-miR-6832-5p, hsa-miR-6742-3p, hsa-miR-23b-3p, hsa-miR-5585-3p, hsa-miR-331-3p, hsa-miR-122-5p, hsa-miR-1343-3p, hsa-miR-548s, hsa-miR-4761-5p, hsa-miR-196a-3p, hsa-miR-1234-3p, hsa-miR-4714-3p, hsa-miR-1299,
hsa-miR-6780b-5p, hsa-miR-106b-5p, hsa-miR-4453, hsa-miR-588, hsa-miR-6867-5p, hsa-miR-20a-5p, hsa-miR-6735-5p, hsa-miR-4538, hsa-miR-6875-3p, hsa-miR-6833-3p, hsa-miR-8485, hsa-miR-6795-3p, hsa-miR-192-5p, hsa-miR-4701-5p, hsa-miR-4716-5p, hsa-miR-196a-5p, hsa-miR-498-5p, hsa-miR-939-3p, hsa-miR-92b-3p, hsa-miR-4524b-3p, hsa-miR-6128, hsa-miR-941, hsa-miR-15a-5p, hsa-miR-186-5p, hsa-miR-4778-3p,
hsa-miR-574-5p, hsa-miR-320a-3p, hsa-miR-8052, hsa-miR-1976, hsa-miR-1281, hsa-miR-335-5p, hsa-miR-372-3p, hsa-miR-340-5p, hsa-miR-365a-5p, hsa-miR-99a-5p, hsa-miR-7110-3p, hsa-miR-7-5p, hsa-miR-4524a-3p, hsa-miR-218-5p, hsa-let-7b-5p, hsa-miR-106a-5p, hsa-miR-128-3p, hsa-miR-26a-5p, hsa-miR-6826-3p, hsa-miR-4688, hsa-miR-32-5p, hsa-miR-1197, hsa-miR-6829-3p, hsa-miR-19b-3p, hsa-miR-6757-3p,
hsa-miR-7843-5p, hsa-miR-26b-5p, hsa-miR-519d-5p, hsa-miR-4747-5p, hsa-miR-5589-5p, hsa-miR-18a-5p, hsa-miR-5003-5p, hsa-miR-6845-3p, hsa-miR-30d-5p, hsa-miR-6791-3p, hsa-miR-362-3p, hsa-miR-7845-5p, hsa-miR-197-3p, hsa-miR-155-3p, hsa-miR-1228-3p, hsa-miR-671-5p, hsa-miR-329-3p, hsa-miR-4438, hsa-miR-4279, hsa-miR-181a-2-3p, hsa-miR-6852-5p, hsa-miR-150-5p, hsa-miR-6516-3p, hsa-miR-373-3p, hsa-miR-5571-5p,
hsa-miR-515-5p, hsa-miR-1250-5p, hsa-miR-16-5p, hsa-miR-195-5p, hsa-miR-4322, hsa-miR-4725-3p, hsa-miR-3124-3p, hsa-miR-520e-3p, hsa-miR-365b-5p, hsa-miR-6823-5p, hsa-miR-4742-3p, hsa-miR-520c-3p, hsa-miR-17-5p, hsa-miR-520h, hsa-miR-302e, hsa-miR-411-5p, hsa-miR-3911, hsa-miR-5695, hsa-miR-6873-3p, hsa-miR-6778-3p, hsa-miR-4692, hsa-miR-548au-3p, hsa-miR-92a-3p, hsa-miR-193b-3p, hsa-miR-302c-3p,
hsa-miR-660-3p, hsa-miR-23b-5p, hsa-miR-5196-5p, hsa-miR-4707-3p, hsa-miR-7151-3p, hsa-miR-6079, hsa-miR-484, hsa-miR-2467-3p, hsa-miR-4514, hsa-miR-4257, hsa-miR-302a-3p, hsa-miR-323a-5p, hsa-miR-6843-3p, hsa-miR-27b-5p, hsa-miR-6747-3p, hsa-miR-4755-3p, hsa-miR-520a-3p, hsa-miR-10a-5p, hsa-miR-520d-3p, hsa-miR-4722-3p, hsa-miR-6879-5p, hsa-miR-93-5p, hsa-miR-147a, hsa-miR-520b-3p, hsa-miR-6783-5p,
hsa-miR-3171
